Organism: Homo sapiens
Source: Enrichr library lncHUB lncRNA Co-Expression
Set type: genes whose expression correlates most with the named gene across public RNA-seq samples
Resource: https://amp.pharm.mssm.edu/lnchub/

Genes (100):
NUDT7, CRYL1, HADHB, HAGH, TOLLIP, ACADS, ADHFE1, F11, AUH, FAH, RBKS, GOLT1A, CLDN14, HIBADH, ACOT1, GCGR, DECR1, TLCD4, HYAL1, GJB1, SUCLG2, RGN, TCAIM, BCKDHB, PROC,
CRADD, CPT2, PIPOX, NUDT12, ZNF684, STRADB, ADI1, MTARC2, TEX56P, ACAT1, SUCLG1, NNT, LDHD, SATL1, ACSL1, HMGCL, PANK1, SAT2, PPARGC1A, EPHX2, RIDA, ACOT2, RILP, MIP, MPC1,
NDUFAF1, HNMT, HGD, KGD4, MPC2, KLF15, KNG1, A1CF, RAB17, HPN, MOCS2, FN3K, ACAA1, UMAD1, NR0B2, PECR, ACBD5, CLYBL, GOT1, IMMP2L, CYP4V2, ALG14, BTD, TMEM120A, MTHFS,
MCEE, MMUT, TATDN3, SARDH, ACBD4, SCP2, ETFDH, ECI2, HSDL2, LYPLAL1, TMEM192, NDUFS1, AIG1, PTGR2, SGK2, COQ6, GABARAPL1, C5, ST20-MTHFS, DHRS12, SPR, PHYH, FAM47E-STBD1, MAP4K3, BPHL

Gene list: MAP4K3-DT
